# innate immune response in mucosa (GO:0002227)

Organism: Homo sapiens
Source: miEAA, GO Annotations indirect mature

microRNAs (248):
hsa-let-7a-5p, hsa-let-7b-5p, hsa-let-7c-5p, hsa-let-7d-5p, hsa-let-7e-5p, hsa-let-7f-5p, hsa-let-7g-5p, hsa-let-7i-5p, hsa-miR-103a-2-5p, hsa-miR-103a-3p, hsa-miR-106a-5p, hsa-miR-106b-5p, hsa-miR-1180-3p, hsa-miR-1184, hsa-miR-1205, hsa-miR-1225-5p, hsa-miR-1228-3p, hsa-miR-1229-5p, hsa-miR-1238-5p, hsa-miR-124-3p, hsa-miR-1276, hsa-miR-1281, hsa-miR-1289, hsa-miR-129-5p, hsa-miR-1292-5p,
hsa-miR-1293, hsa-miR-138-5p, hsa-miR-140-3p, hsa-miR-143-3p, hsa-miR-145-5p, hsa-miR-146a-3p, hsa-miR-1470, hsa-miR-150-5p, hsa-miR-155-5p, hsa-miR-15a-5p, hsa-miR-15b-5p, hsa-miR-16-5p, hsa-miR-17-3p, hsa-miR-17-5p, hsa-miR-186-3p, hsa-miR-186-5p, hsa-miR-1915-3p, hsa-miR-195-5p, hsa-miR-1976, hsa-miR-202-3p, hsa-miR-20a-5p, hsa-miR-20b-5p, hsa-miR-212-5p, hsa-miR-214-3p, hsa-miR-218-2-3p,
hsa-miR-218-5p, hsa-miR-22-5p, hsa-miR-224-3p, hsa-miR-23a-3p, hsa-miR-24-3p, hsa-miR-26a-5p, hsa-miR-26b-5p, hsa-miR-296-3p, hsa-miR-299-5p, hsa-miR-302a-3p, hsa-miR-302a-5p, hsa-miR-302b-3p, hsa-miR-302c-3p, hsa-miR-302d-3p, hsa-miR-302e, hsa-miR-30c-5p, hsa-miR-31-5p, hsa-miR-3115, hsa-miR-3122, hsa-miR-3158-5p, hsa-miR-3159, hsa-miR-3160-5p, hsa-miR-3161, hsa-miR-3176, hsa-miR-3190-5p,
hsa-miR-3191-5p, hsa-miR-3198, hsa-miR-320a-3p, hsa-miR-320b, hsa-miR-324-3p, hsa-miR-331-5p, hsa-miR-335-5p, hsa-miR-338-3p, hsa-miR-33a-5p, hsa-miR-33b-5p, hsa-miR-340-5p, hsa-miR-342-3p, hsa-miR-34a-5p, hsa-miR-363-5p, hsa-miR-3664-5p, hsa-miR-3672, hsa-miR-3691-3p, hsa-miR-372-3p, hsa-miR-373-3p, hsa-miR-3913-5p, hsa-miR-3922-3p, hsa-miR-3935, hsa-miR-3940-5p, hsa-miR-412-3p, hsa-miR-423-5p,
hsa-miR-424-5p, hsa-miR-4267, hsa-miR-4277, hsa-miR-4279, hsa-miR-4284, hsa-miR-429, hsa-miR-4294, hsa-miR-4304, hsa-miR-4309, hsa-miR-4312, hsa-miR-4435, hsa-miR-4458, hsa-miR-4481, hsa-miR-4483, hsa-miR-4500, hsa-miR-4501, hsa-miR-4507, hsa-miR-450a-1-3p, hsa-miR-450b-3p, hsa-miR-4530, hsa-miR-4658, hsa-miR-4659a-3p, hsa-miR-4659b-3p, hsa-miR-4667-3p, hsa-miR-4678,
hsa-miR-4694-3p, hsa-miR-4708-5p, hsa-miR-4712-3p, hsa-miR-4722-3p, hsa-miR-4726-3p, hsa-miR-4731-5p, hsa-miR-4743-3p, hsa-miR-4745-5p, hsa-miR-4755-3p, hsa-miR-4757-5p, hsa-miR-4758-5p, hsa-miR-4766-5p, hsa-miR-4768-5p, hsa-miR-4770, hsa-miR-4775, hsa-miR-4778-3p, hsa-miR-4778-5p, hsa-miR-4796-3p, hsa-miR-484, hsa-miR-497-5p, hsa-miR-498-5p, hsa-miR-503-3p, hsa-miR-5089-5p, hsa-miR-512-3p, hsa-miR-5195-3p,
hsa-miR-5197-5p, hsa-miR-519d-3p, hsa-miR-520a-3p, hsa-miR-520b-3p, hsa-miR-520c-3p, hsa-miR-520d-3p, hsa-miR-520e-3p, hsa-miR-520g-3p, hsa-miR-520h, hsa-miR-522-3p, hsa-miR-526b-3p, hsa-miR-544a, hsa-miR-548a-3p, hsa-miR-548ar-3p, hsa-miR-548az-3p, hsa-miR-548az-5p, hsa-miR-548e-3p, hsa-miR-548f-3p, hsa-miR-548g-3p, hsa-miR-548t-5p, hsa-miR-548u, hsa-miR-5584-3p, hsa-miR-5587-5p, hsa-miR-5589-5p, hsa-miR-562,
hsa-miR-5693, hsa-miR-5695, hsa-miR-5697, hsa-miR-577, hsa-miR-578, hsa-miR-584-5p, hsa-miR-590-3p, hsa-miR-599, hsa-miR-605-3p, hsa-miR-6088, hsa-miR-615-3p, hsa-miR-625-5p, hsa-miR-627-3p, hsa-miR-629-5p, hsa-miR-636, hsa-miR-6504-3p, hsa-miR-6513-5p, hsa-miR-652-3p, hsa-miR-656-5p, hsa-miR-6727-3p, hsa-miR-6728-3p, hsa-miR-6728-5p, hsa-miR-6738-3p, hsa-miR-6740-3p, hsa-miR-6744-3p,
hsa-miR-6745, hsa-miR-6747-3p, hsa-miR-6748-5p, hsa-miR-6754-3p, hsa-miR-6756-5p, hsa-miR-6764-5p, hsa-miR-6766-5p, hsa-miR-6769a-5p, hsa-miR-6769b-5p, hsa-miR-6778-3p, hsa-miR-6790-5p, hsa-miR-6792-5p, hsa-miR-6796-3p, hsa-miR-6802-5p, hsa-miR-6809-3p, hsa-miR-6815-5p, hsa-miR-6817-3p, hsa-miR-6822-3p, hsa-miR-6833-3p, hsa-miR-6837-3p, hsa-miR-6838-5p, hsa-miR-6839-3p, hsa-miR-6840-3p, hsa-miR-6845-3p, hsa-miR-6864-3p,
hsa-miR-6865-5p, hsa-miR-6873-3p, hsa-miR-6878-3p, hsa-miR-7-5p, hsa-miR-7110-3p, hsa-miR-7151-3p, hsa-miR-7161-5p, hsa-miR-744-5p, hsa-miR-758-5p, hsa-miR-760, hsa-miR-769-3p, hsa-miR-8057, hsa-miR-8081, hsa-miR-873-3p, hsa-miR-877-3p, hsa-miR-887-5p, hsa-miR-9-3p, hsa-miR-92a-3p, hsa-miR-92b-3p, hsa-miR-93-5p, hsa-miR-936, hsa-miR-942-5p, hsa-miR-98-5p
